Set: Cotton_fibre
Species: Homo sapiens
Database: Enrichr library Jensen TISSUES
Set type: genes or proteins expressed in a tissue or cell type
Resource: http://tissues.jensenlab.org/

Genes (21):
- ATP5MC3 (ATP synthase membrane subunit c locus 3)
- MSMP (microseminoprotein, prostate associated)
- AGPS (alkylglycerone phosphate synthase)
- UBAC1 (UBA domain containing 1)
- COASY (Coenzyme A synthase)
- CYP4F22 (cytochrome P450 family 4 subfamily F member 22)
- HSD17B12 (hydroxysteroid 17-beta dehydrogenase 12)
- ATP5MC2 (ATP synthase membrane subunit c locus 2)
- AKNA (AT-hook transcription factor)
- RPS10 (ribosomal protein S10)
- TBCC (tubulin folding cofactor C)
- RMRP (RNA component of mitochondrial RNA processing endoribonuclease)
- P4HTM (prolyl 4-hydroxylase, transmembrane)
- ATP5MC1 (ATP synthase membrane subunit c locus 1)
- ABCA12 (ATP binding cassette subfamily A member 12)
- LINC01191 (long independently transcribed non-coding RNA 1191)
- PHC3 (polyhomeotic homolog 3)
- COBL (cordon-bleu WH2 repeat protein)
- UXS1 (UDP-glucuronate decarboxylase 1)
- TGM1 (transglutaminase 1)
- CELA1 (chymotrypsin like elastase 1)
